# mitochondrial respirasome assembly

Organism: Bos taurus
Source: Gene Ontology annotations
Aspect: biological process
Evidence codes: IBA biological aspect of ancestor; IEA electronic annotation; ISS sequence or structural similarity

The aggregation, arrangement and bonding together of respiratory enzyme complexes I, III and IV of the mitochondrial inner membrane to form a large supercomplex.

Genes annotated directly (5):
- COX7A1 (cytochrome c oxidase subunit 7A1): involved in, ISS
- COX7A2L (cytochrome c oxidase subunit 7A2 like): involved in, ISS
- MTLN (mitoregulin): involved in, IEA
- RAB5IF (RAB5 interacting factor): involved in, IEA
- STMP1 (short transmembrane mitochondrial protein 1): involved in, IEA

Genes annotated directly: involved in, IBA (5):
HIGD1C, HIGD1A, LOC788501, LOC101907436, LOC101904447

Identifier: GO:0097250
Synonyms: mitochondrial respiratory chain supercomplex assembly; mitochondrial respiratory supercomplex assembly
Parent terms: is a mitochondrion organization; is a mitochondrial respiratory chain complex assembly
